negative regulation of muscle hypertrophy
Mus musculus, Gene Ontology annotations

Any process that stops, prevents, or reduces the frequency, rate, or extent of muscle hypertrophy.

Identifier: GO:0014741
Parent terms: is a regulation of muscle hypertrophy; is a negative regulation of multicellular organismal process
Regulates: negatively regulates muscle hypertrophy
Child terms with annotated genes: negative regulation of cardiac muscle hypertrophy (41); negative regulation of skeletal muscle hypertrophy (1)
Aspect: biological process
Evidence codes: IEA electronic annotation; ISO sequence orthology

Genes annotated directly (1):
- Mstn (myostatin): involved in, ISO; IEA

Further genes annotated to more specific terms (42):
Akap1, Atp2b4, Bmp10, Cav3, Cers1, Ctdp1, Errfi1, Fbxo32, Foxo1, Foxp1, G6pd2, G6pdx, Gata5, Gdf1, Glrx3, Gsk3a, Gsk3b, Igfbp5, Jarid2, Jund, Kcnn4, Lmna, Mlip, Mrgprd, Notch1,
P2rx4, Pak1, Pi16, Ppara, Pparg, Rbm10, Rgs2, Rgs4, Smad3, Smad4, Stub1, Tnfrsf1a, Tnfrsf1b, Tomm70a, Trim63, Yy1, Zfp418
